Organism: Mus musculus
Source: Alliance of Genome Resources curated wild-type expression
Aspect: anatomical structure

Genes expressed here (2):
- Calca (calcitonin/calcitonin-related polypeptide, alpha): (TS26, immunohistochemistry) PMID:26506449
- Nkx2-1 (NK2 homeobox 1): (TS23, immunohistochemistry) PMID:21364918; (TS24, immunohistochemistry) PMID:21364918

Further genes annotated to more specific terms (1):
- Tg (thyroglobulin)

Structure: thyroid gland right lobe
Identifier: EMAPA:18198
Parent terms: part of thyroid gland lobe
Child terms with annotated genes: thyroid gland right lobe colloid-filled follicles (1)
